# PBRM1 (polybromo 1)

Organism: Homo sapiens
Source: TFLink, small- and large-scale evidence

Targets (6):
NR2F6, TMEM229A, INSYN1, NPAS1, TSC22D2, STK24
